Organism: Homo sapiens
Source: Harmonizome dataset HPO Gene-Disease Associations
Set type: phenotype
Association: gene-phenotype associations by mapping disease genes to disease phenotypes
Measurement: association by data aggregation

Genes (35):
GATA2, FERMT3, MEFV, RMRP, LPIN2, LIG4, STAT3, JAK2, ADAM17, IL7R, TNFRSF1A, FASLG, IL2RG, CASP10, RAG1, DCLRE1C, ADA2, IGHV4-34, CHD7, NLRP3, RAG2, LMNB2, ELANE, COL1A1, FAS,
ITGB2, SALL4, ADA, IKBKG, PDGFRA, CD247, CAPN3, RBM8A, DOCK8, MVK

Gene set: leukocytosis
An abnormal increase in the number of leukocytes in the blood. (Human Phenotype Ontology, HP_0001974)
Link: http://compbio.charite.de/hpoweb/showterm?id=HP:0001974
